RNA polymerase II transcription initiation surveillance
Gallus gallus, Gene Ontology annotations

A process that promotes premature RNA polymerase II transcription termination of transcripts that are unfavorably configured for transcriptional elongation by releasing RNA polymerase II from bound DNA or promoting RNA polymerase II degradation.

Identifier: GO:0160240
Parent terms: is a nuclear RNA surveillance; part of transcription initiation at RNA polymerase II promoter
Aspect: biological process
Evidence codes: IBA biological aspect of ancestor; IEA electronic annotation; ISS sequence or structural similarity

Genes annotated directly (9):
- INTS10 (integrator complex subunit 10): involved in, IEA; ISS
- INTS9 (integrator complex subunit 9): involved in, IEA; ISS
- VWA9 (von Willebrand factor A domain containing 9): involved in, ISS; IEA
- INTS1 (integrator complex subunit 1): involved in, IBA; IEA
- INTS4 (integrator complex subunit 4): involved in, IBA; IEA
- INTS2 (integrator complex subunit 2): involved in, IBA; ISS
- INTS11 (integrator complex subunit 11): involved in, IEA; ISS
- PPP2CB (protein phosphatase 2 catalytic subunit beta): involved in, ISS
- INTS7 (integrator complex subunit 7): involved in, IBA; IEA; ISS

Genes annotated directly: involved in, IEA (7):
- INTS12 (integrator complex subunit 12)
- INTS15 (integrator complex subunit 15)
- INTS3 (integrator complex subunit 3)
- INTS5 (integrator complex subunit 5)
- INTS6 (integrator complex subunit 6)
- PPP2CA (protein phosphatase 2 catalytic subunit alpha)
- RBX1 (ring-box 1)
